Organism: Dictyostelium discoideum
Source: Gene Ontology annotations
Aspect: molecular function
Evidence codes: IBA biological aspect of ancestor

Genes annotated directly (1):
- DDB_G0275929 (hypothetical protein): enables, IBA

GO term: cohesin unloader activity
Facilitating a conformational change to unload a cohesin complex from sister chromatids.
Identifier: GO:0140670
Synonyms: cohesin unloading activity
Parent terms: is a catalytic activity, acting on DNA
